dihydrolipoamide branched chain acyltransferase activity
Caenorhabditis elegans, Gene Ontology annotations

Catalysis of the reaction: N(6)-[(R)-dihydrolipoyl]-L-lysyl-[protein] + 2-methylpropanoyl-CoA = N(6)-[(R)-S(8)-2-methylpropanoyldihydrolipoyl]-L-lysyl-[protein] + CoA. In addition to transferring the 2-methylpropanoyl group when acting on the oxoacid corresponding with valine, this activity also transfers the 3-methylbutanoyl and S-2-methylbutanoyl groups when acting on the oxo acids corresponding with leucine and isoleucine.

Identifier: GO:0043754
Synonyms: dihydrolipoamide branched chain transacylase activity; enzyme-dihydrolipoyllysine:2-methylpropanoyl-CoA S-(2-methylpropanoyl)transferase activity
Parent terms: is a acyltransferase activity, transferring groups other than amino-acyl groups
Aspect: molecular function
Evidence codes: IBA biological aspect of ancestor; IEA electronic annotation; ISS sequence or structural similarity

Genes annotated directly (1):
- dbt-1 (Lipoamide acyltransferase component of branched-chain alpha-keto acid dehydrogenase complex, mitochondrial): enables, IEA; ISS; IBA
